microRNA set: sensory perception of itch (GO:0160025)
Species: Mus musculus
Database: miEAA, GO Annotations indirect mature

microRNAs (1):
- mmu-miR-324-3p
